GO term: negative regulation of retinal cone cell fate commitment
Species: Rattus norvegicus
Database: Gene Ontology annotations
Description: Any process that increases the process in which a cell becomes committed to a retinal cone cell fate. Retinal cone cell fate commitment is the process in which the developmental fate of a cell becomes restricted such that it will develop into a retinal cone cell.
Identifier: GO:0060226
Parent terms: is a negative regulation of cell fate commitment; is a negative regulation of photoreceptor cell differentiation; is a regulation of retinal cone cell fate commitment
Regulates: negatively regulates retinal cone cell fate commitment
Aspect: biological process
Evidence codes: ISO sequence orthology

Genes annotated directly (1):
- Casz1 (castor zinc finger 1): acts upstream of or within, ISO
